Gene set: G57317CE
Species: Homo sapiens
Database: Enrichr library GlyGen Glycosylated Proteins 2022
Set type: proteins carrying a glycan
Resource: https://www.glygen.org/

Genes (40):
ACE2, AEBP1, AGRN, ATRN, C3, CD248, CD300LF, CD34, COL12A1, COL14A1, COL15A1, CPD, EFEMP1, EGFLAM, EMCN, FAS, FBLN2, FN1, GAA, GFRA2, GYPC, HEG1, HSPG2, ITIH2, ITIH4,
KNG1, LTBP1, LTBP2, MMRN1, NRP1, PODXL, SAP30, SDC1, SDC2, SDC3, SLC5A8, SPOCK2, SSC5D, STAB1, VCAN
